folic acid binding
Canis lupus familiaris, Gene Ontology annotations

Binding to folic acid, pteroylglutamic acid. Folic acid is widely distributed as a member of the vitamin B complex and is essential for the synthesis of purine and pyrimidines.

Identifier: GO:0005542
Synonyms: folate binding; vitamin B9 binding; vitamin M binding
Parent terms: is a vitamin binding; is a carboxylic acid binding; is a modified amino acid binding; is a heterocyclic compound binding
Aspect: molecular function
Evidence codes: IBA biological aspect of ancestor; IEA electronic annotation

Genes annotated directly (4):
- FTCD (formimidoyltransferase cyclodeaminase): enables, IEA
- LOC609612 (folate receptor alpha): enables, IEA
- MTHFS (methenyltetrahydrofolate synthetase): enables, IEA
- SLC19A1 (solute carrier family 19 member 1): enables, IBA; IEA
